Organism: Rattus norvegicus
Source: Gene Ontology annotations
Aspect: cellular component
Evidence codes: IBA biological aspect of ancestor; IEA electronic annotation; ISO sequence orthology

Genes annotated directly (3):
- Nbas (NBAS subunit of NRZ tethering complex): part of, IBA; IEA; ISO
- Rint1 (RAD50 interactor 1): part of, IEA; IBA; ISO
- Zw10 (zw10 kinetochore protein): part of, IBA; IEA; ISO

GO term: Dsl1/NZR complex
A multisubunit tethering complex, i.e. a protein complex involved in mediating the initial interaction between vesicles and the membranes with which they fuse, that is involved in trafficking from the Golgi apparatus to the ER. In Saccharomyces cerevisiae the Dsl1p complex contains Dsl1p, Tip20p, and Sec39p.
Identifier: GO:0070939
Synonyms: Dsl1p complex; NZR complex
Parent terms: is a vesicle tethering complex; is a endoplasmic reticulum protein-containing complex
